NEDD4 (Homo sapiens): relations recorded in curated interaction databases

NEDD4 interacts with ABCB1 (BioGRID) [PMID 26006083]; ABCG1 (BioGRID) [PMID 26296893, 31159502]; ABCG4 (BioGRID) [PMID 31159502]; ABL1 (BioGRID) [PMID 19953087]; ABL2 (BioGRID) [PMID 19953087]; ACE2 (BioGRID) [PMID 35319335]; ADRB2 (BioGRID/HPRD) [PMID 18544533, 20559325, 23166351]; AKT1 (BioGRID) [PMID 19953087, 23195959, 31390487]; AKT3 (BioGRID) [PMID 19953087]; AMOT (BioGRID) [PMID 22385262, 33961781]; AMOTL1 (BioGRID/HPRD) [PMID 16055720, 33961781]; AMOTL2 (BioGRID) [PMID 33961781]; AMPD2 (BioGRID) [PMID 19953087]; ANAPC10 (HPRD) [PMID 16055720]; ANK3 (IntAct/BioGRID) [PMID 35044719]; ANKRD13D (BioGRID) [PMID 19953087]; ANP32A (IntAct/BioGRID) [PMID 24981860]; ANP32B (IntAct/BioGRID) [PMID 24981860]; ANXA13 (BioGRID/HPRD) [PMID 10871286]; ANXA2 (IntAct/BioGRID) [PMID 24981860]; ANXA5 (IntAct/BioGRID) [PMID 24981860]; ANXA9 (BioGRID) [PMID 19953087]; AP1G2 (BioGRID) [PMID 18772139]; AP3B1 (BioGRID) [PMID 35831314]; APBB1 (HPRD) [PMID 16055720].
NEDD4 interacts with APEX1 (BioGRID) [PMID 28986522]; AQP2 (BioGRID) [PMID 28931009]; ARHGEF1 (BioGRID) [PMID 35831314]; ARHGEF2 (BioGRID) [PMID 35831314]; ARID1A (BioGRID/HPRD) [PMID 16055720]; ARRB1 (BioGRID/HPRD) [PMID 18544533]; ARRB2 (IntAct/BioGRID/HPRD) [PMID 18544533, 23208550]; ARRDC1 (IntAct/BioGRID) [PMID 21191027, 26186194, 28514442, 33961781]; ARRDC3 (IntAct/BioGRID) [PMID 20559325, 23208550, 23236378, 24379409, 28514442, 29416926 and 1 more]; ASPSCR1 (BioGRID) [PMID 19953087]; ATP5F1B (IntAct/BioGRID) [PMID 24981860]; ATP5IF1 (IntAct/BioGRID) [PMID 24981860]; AURKC (BioGRID) [PMID 19953087]; BAIAP2 (BioGRID) [PMID 19953087]; BAIAP2L1 (IntAct/BioGRID) [PMID 35044719]; BASP1 (IntAct/BioGRID) [PMID 24981860]; BECN1 (BioGRID) [PMID 21936852, 28128446, 29251248]; BLMH (IntAct/BioGRID) [PMID 24981860]; BMPR1A (BioGRID) [PMID 19953087]; BRCA2 (BioGRID) [PMID 15001356]; BTRC (BioGRID) [PMID 24657926]; C15orf62 (IntAct/BioGRID) [PMID 35044719]; CAD (BioGRID/HPRD) [PMID 16055720]; CALCOCO1 (BioGRID) [PMID 19953087]; CALM1 (BioGRID) [PMID 24981860].
NEDD4 interacts with CALM2 (IntAct/BioGRID) [PMID 24981860]; CALM3 (BioGRID) [PMID 24981860]; CALML5 (IntAct/BioGRID) [PMID 24981860]; CALR (IntAct/BioGRID) [PMID 24981860]; CAMK1D (BioGRID) [PMID 19953087]; CAMK4 (BioGRID) [PMID 19953087]; CAMKK2 (BioGRID) [PMID 19953087]; CAPZA1 (BioGRID) [PMID 35831314]; CAPZB (BioGRID) [PMID 35831314]; CASP1 (HPRD) [PMID 9593687]; CASP3 (HPRD) [PMID 9593687]; CASP6 (HPRD) [PMID 9593687]; CASP7 (HPRD) [PMID 9593687]; CAV1 (BioGRID) [PMID 18286479]; CBLB (BioGRID/HPRD) [PMID 12907674]; CCDC6 (BioGRID) [PMID 28794017]; CCNF (BioGRID) [PMID 36114006]; CCNH (BioGRID) [PMID 24141722]; CD274 (BioGRID) [PMID 34753771]; CD2BP2 (IntAct) [PMID 16000308]; CDC25C (BioGRID/HPRD) [PMID 10037602]; CDIP1 (IntAct/BioGRID) [PMID 35044719]; CDK5 (BioGRID) [PMID 19953087]; CDK5R1 (BioGRID) [PMID 19953087]; CDKN1A (BioGRID) [PMID 31831018].
NEDD4 interacts with CEP164 (HPRD) [PMID 16055720]; CFDP1 (HPRD) [PMID 16055720]; CFTR (IntAct/BioGRID) [PMID 19617352, 25384981, 29924966, 36012204]; CGAS (BioGRID) [PMID 30471916]; CHTF18 (HPRD) [PMID 16055720]; CKB (IntAct/BioGRID) [PMID 24981860]; CLIC2 (BioGRID) [PMID 19953087]; CLK3 (BioGRID) [PMID 19953087]; CLTC (BioGRID) [PMID 18286479, 35831314]; CPSF1 (BioGRID/HPRD) [PMID 16055720]; CPSF6 (BIND/BioGRID/HPRD) [PMID 16055720]; CRTC2 (IntAct/BioGRID) [PMID 35044719]; CSNK1D (BioGRID) [PMID 24657926]; CUEDC1 (BioGRID) [PMID 19953087]; CUL1 (BioGRID) [PMID 24657926]; CUL5 (BioGRID) [PMID 25216516]; CYB561A3 (BioGRID) [PMID 23146885]; CYYR1 (BioGRID) [PMID 33961781]; DAZAP2 (HPRD) [PMID 11342538]; DCUN1D1 (BioGRID) [PMID 21813641]; DDB1 (BioGRID) [PMID 35831314]; DDIT4 (BioGRID) [PMID 27494837]; DDN (IntAct/BioGRID) [PMID 35044719]; DDX39B (IntAct/BioGRID) [PMID 24981860]; DDX3X (BioGRID/HPRD) [PMID 16055720].
NEDD4 interacts with DDX54 (BioGRID) [PMID 19953087]; DGCR2 (BioGRID) [PMID 33961781]; DHX30 (BioGRID/HPRD) [PMID 16055720]; DIAPH1 (BioGRID/HPRD) [PMID 16055720]; DMD (BioGRID) [PMID 22939629]; DNM2 (BioGRID) [PMID 35831314]; DOCK7 (BioGRID) [PMID 35831314]; DVL1 (BioGRID) [PMID 22467858]; DYRK4 (BioGRID) [PMID 19953087]; EBAG9 (BioGRID) [PMID 19953087]; EGFR (IntAct/BioGRID) [PMID 19953087, 29455656, 33762435]; EGR1 (IntAct/BioGRID) [PMID 35044719]; EIF6 (IntAct/BioGRID) [PMID 24981860]; ENO1 (IntAct/BioGRID) [PMID 24981860]; ENO2 (IntAct/BioGRID) [PMID 24981860]; ENTREP1 (IntAct/BioGRID) [PMID 26186194, 28514442, 33961781, 35044719]; ENTREP3 (IntAct/BioGRID) [PMID 26186194, 28514442, 33961781]; EP300 (BioGRID) [PMID 34111220]; EPHA5 (BioGRID) [PMID 19953087]; EPRS1 (BioGRID/HPRD) [PMID 16055720]; EPS15 (BioGRID/HPRD) [PMID 11919637, 17013377]; ERBB3 (BioGRID) [PMID 24662824, 27793840]; ERBB4 (BioGRID) [PMID 19193720]; ERG (BioGRID) [PMID 21463633]; ERMN (BioGRID) [PMID 19953087].
NEDD4 interacts with ERRFI1 (BioGRID) [PMID 27557663]; ESS2 (IntAct/BioGRID) [PMID 35044719]; EZH2 (BioGRID) [PMID 36517590]; EZR (IntAct/BioGRID) [PMID 24981860, 30385740]; FABP5 (IntAct/BioGRID) [PMID 24981860]; FAIM2 (BioGRID) [PMID 33961781]; FBXL15 (IntAct/BioGRID) [PMID 21572392]; FBXL18 (BioGRID) [PMID 24657926]; FES (BioGRID) [PMID 19953087]; FGF12 (BioGRID) [PMID 19953087]; FGF21 (BioGRID) [PMID 19953087]; FGFR1 (IntAct/BioGRID) [PMID 19953087, 21765395, 25292214]; FGFR2 (BioGRID) [PMID 19953087]; FGFR3 (BioGRID) [PMID 34753771]; FKBP15 (BioGRID) [PMID 35831314]; FKBP3 (IntAct/BioGRID) [PMID 19953087, 24981860]; FLT1 (BioGRID) [PMID 19953087]; FLT4 (BioGRID) [PMID 19953087]; FOXA1 (BioGRID) [PMID 33530829]; FOXJ3 (IntAct/BioGRID) [PMID 35044719]; FYN (BioGRID) [PMID 19953087]; GABARAP (IntAct/BioGRID) [PMID 20562859, 29251248]; GABARAPL1 (IntAct/BioGRID) [PMID 20562859, 29251248, 32296183]; GABARAPL2 (IntAct/BioGRID) [PMID 20562859, 29251248, 32296183]; GAS7 (HPRD) [PMID 16055720].
NEDD4 interacts with GBA1 (BioGRID) [PMID 19953087]; GFUS (BioGRID) [PMID 19953087]; GGA3 (BioGRID) [PMID 17116753]; GJA1 (BioGRID) [PMID 19835873, 19907029, 32272685]; GLIS3 (BioGRID) [PMID 26147758]; GRB10 (BioGRID/HPRD) [PMID 12697834, 15060076]; GRIA1 (BioGRID) [PMID 21148011, 21338354]; GRIN2A (BioGRID) [PMID 23639431]; GRIN2D (BioGRID) [PMID 23639431]; GRK4 (BioGRID) [PMID 19953087]; GRK7 (BioGRID) [PMID 19953087]; GSDMD (BioGRID) [PMID 32597834]; GUCD1 (BioGRID) [PMID 24743017]; H1-0 (IntAct/BioGRID) [PMID 30021884]; H3-3A (BioGRID) [PMID 28300060]; H3-3B (BioGRID) [PMID 28300060]; HGS (IntAct/BioGRID/HPRD) [PMID 12230472, 23602387, 25588945]; HMCES (BioGRID) [PMID 19953087]; HMGA1 (IntAct/BioGRID) [PMID 24981860]; HMGB1P1 (IntAct) [PMID 24981860]; HMGB2 (IntAct/BioGRID) [PMID 24981860]; HMGN1 (IntAct/BioGRID) [PMID 24981860]; HNRNPA1 (IntAct/BioGRID) [PMID 24981860]; HNRNPA2B1 (IntAct/BioGRID) [PMID 24981860]; HNRNPK (BioGRID/HPRD) [PMID 16055720].
NEDD4 interacts with HNRNPL (BioGRID/HPRD) [PMID 16055720]; HNRNPM (IntAct/BioGRID) [PMID 30021884]; HNRNPU (BioGRID/HPRD) [PMID 16055720]; HNRNPUL1 (BioGRID) [PMID 16055720]; HSF1 (BioGRID) [PMID 26503960]; HSP90AB1 (BioGRID) [PMID 35831314]; HSP90B1 (IntAct/BioGRID) [PMID 24981860]; HSPE1 (IntAct/BioGRID) [PMID 24981860]; IFITM3 (BioGRID) [PMID 26263374]; IFNG (BioGRID) [PMID 33961781]; IGF1R (BioGRID/HPRD) [PMID 12697834, 18286479, 18632619, 19165858]; IL1B (BioGRID) [PMID 32597834]; IL2RB (BioGRID) [PMID 19615332]; IL2RG (BioGRID) [PMID 19615332]; ILDR1 (IntAct/BioGRID) [PMID 28514442, 33961781]; IMPDH2 (BioGRID) [PMID 26344197]; INSL4 (BioGRID) [PMID 11502596]; IRS1 (BioGRID) [PMID 19953087]; IRS2 (BioGRID) [PMID 25879670]; ISG15 (IntAct/DIP/BioGRID) [PMID 18287095, 18305167]; ITCH (HPRD) [PMID 16055720]; JHY (BioGRID) [PMID 19953087]; JUN (BioGRID) [PMID 17538020]; KCNAB1 (BioGRID) [PMID 19953087]; KCNAB2 (BioGRID) [PMID 19953087].
NEDD4 interacts with KCNJ16 (BioGRID) [PMID 29897283]; KCNQ1 (BioGRID) [PMID 22024150]; KDM2A (BioGRID) [PMID 30118678]; KDM6B (BioGRID) [PMID 30224337]; KIF26B (BioGRID) [PMID 22768111]; KIFC3 (BioGRID) [PMID 19953087]; KLF5 (IntAct/BioGRID) [PMID 35044719]; KLF8 (BioGRID) [PMID 30972179]; KMT5C (BioGRID) [PMID 26904956]; LAMP2 (BioGRID) [PMID 29455656]; LAPTM4A (BioGRID) [PMID 22096579, 33836347, 34297722]; LAPTM4B (BioGRID) [PMID 22096579, 25588945]; LAPTM5 (BIND/IntAct/BioGRID) [PMID 15231748, 17116753, 19953087, 21765395, 33961781]; LATS1 (BioGRID) [PMID 24107629, 31605013]; LATS2 (BioGRID) [PMID 25692647, 34586722]; LDLRAD3 (IntAct/BioGRID) [PMID 35044719]; LDLRAD4 (IntAct/BioGRID) [PMID 26186194, 28514442, 33961781, 35044719]; LINC01198 (BioGRID) [PMID 31469661]; LITAF (IntAct/BioGRID/HPRD) [PMID 11042109, 16118794, 25963657, 27927196, 28514442, 33961781]; LRP3 (BioGRID) [PMID 33961781]; LRRK1 (BioGRID) [PMID 20697350]; LRRK2 (BioGRID) [PMID 35773961]; LUC7L2 (BioGRID) [PMID 19953087]; MAML2 (IntAct/BioGRID) [PMID 35044719]; MAP1LC3A (IntAct/BioGRID) [PMID 20562859, 29251248].
NEDD4 interacts with MAP1LC3B (IntAct/BioGRID) [PMID 20562859, 28085563, 28470758, 29021346, 29251248, 35044719]; MAP1LC3C (IntAct/BioGRID) [PMID 20562859, 29251248]; MAP2 (BioGRID) [PMID 19953087]; MAP3K2 (IntAct/BioGRID) [PMID 19953087, 37219487]; MAP3K3 (BioGRID) [PMID 19953087]; MAP3K5 (BioGRID) [PMID 19953087, 34833029]; MAP4K5 (BioGRID) [PMID 19953087]; MAPK14 (BioGRID) [PMID 28674435]; MAPK8IP1 (BioGRID) [PMID 33961781]; MAPKAPK3 (BioGRID) [PMID 19953087]; MARCKS (IntAct/BioGRID) [PMID 24981860]; MARK2 (BioGRID) [PMID 19953087]; MARK4 (BioGRID) [PMID 19953087]; MDH2 (IntAct/BioGRID) [PMID 24981860]; MDM2 (BioGRID) [PMID 15001356, 24413081]; MGRN1 (BioGRID) [PMID 23253940]; MIF (IntAct/BioGRID) [PMID 24981860]; MLANA (IntAct/BioGRID) [PMID 15703212, 20491914, 37219487]; MOB3A (BioGRID) [PMID 19953087]; MRPL19 (BioGRID) [PMID 19953087]; MS4A10 (IntAct/BioGRID) [PMID 33961781, 35044719]; MTMR4 (BioGRID) [PMID 19125695]; MYCN (BioGRID) [PMID 23175188]; MYCT1 (IntAct) [PMID 37219487]; MYO15B (BioGRID) [PMID 32296183].
NEDD4 interacts with MYZAP (BioGRID/HPRD) [PMID 16055720]; N4BP2 (HPRD) [PMID 11717310]; N4BP3 (BioGRID/HPRD) [PMID 11717310]; NACA (IntAct/BioGRID) [PMID 24981860]; NDFIP1 (BioGRID/HPRD) [PMID 11042109, 27173227, 31578285, 33961781]; NDFIP2 (IntAct/BioGRID/HPRD) [PMID 12050153, 12796489, 15252135, 17013377, 19343052, 19953087 and 2 more]; NEDD4L (BioGRID) [PMID 33961781]; NFE2 (BIND/BioGRID/HPRD) [PMID 9305852]; NHP2 (BioGRID) [PMID 19953087]; NOTCH1 (BioGRID) [PMID 33262943]; NPC1 (BioGRID) [PMID 33144569]; NSRP1 (BioGRID) [PMID 19953087]; NTRK1 (BioGRID) [PMID 16701206, 19953087, 21332718, 25921289, 27445338]; NUDT21 (BioGRID/HPRD) [PMID 16055720]; NUMB (BioGRID) [PMID 28437168]; OCLN (IntAct/BioGRID) [PMID 28514442, 33961781]; OR2C1 (BioGRID) [PMID 24981860]; PAK4 (BioGRID) [PMID 35773260]; PALS1 (BioGRID) [PMID 33961781]; PARK7 (IntAct/BioGRID) [PMID 24981860]; PARP16 (BioGRID) [PMID 19953087]; PAX7 (BioGRID) [PMID 26304770]; PCM1 (BioGRID) [PMID 28794017]; PDCD6IP (BioGRID) [PMID 20519395]; PDGFRB (BioGRID) [PMID 19953087].
NEDD4 interacts with PDIA3 (IntAct/BioGRID) [PMID 24981860]; PDIA4 (IntAct/BioGRID) [PMID 24981860]; PDLIM7 (BioGRID) [PMID 26556890]; PEBP1 (IntAct/BioGRID) [PMID 24981860]; PFN1 (IntAct/BioGRID) [PMID 24981860]; PGAM1 (IntAct/BioGRID) [PMID 24981860]; PGK1 (IntAct/BioGRID) [PMID 24981860]; PHLPP1 (BioGRID) [PMID 34638419]; PIN1 (HPRD) [PMID 16055720]; PIP4P1 (BioGRID) [PMID 33961781]; PIP4P2 (IntAct/BioGRID) [PMID 33961781, 37219487]; PIP5K1A (BioGRID) [PMID 29851245]; PIP5K1C (BioGRID) [PMID 27557663]; PKN2 (BioGRID) [PMID 19953087]; PLEKHA5 (HPRD) [PMID 16055720]; PLK1 (BioGRID) [PMID 19953087, 25047839]; PLK2 (BioGRID) [PMID 19953087]; PLSCR1 (BioGRID) [PMID 33961781]; PMEPA1 (BioGRID/HPRD) [PMID 12907594, 28218281, 29467225, 31605013, 33961781, 34638419]; POLA1 (BioGRID) [PMID 35831314]; POLR1C (IntAct/BioGRID) [PMID 32296183]; POLR2A (BioGRID/HPRD) [PMID 10490634, 16055720, 17996703]; POLR2B (BioGRID/HPRD) [PMID 16055720]; POLR2C (BioGRID/HPRD) [PMID 16055720]; POLR2E (BioGRID/HPRD) [PMID 16055720].
NEDD4 interacts with POLR2M (BioGRID/HPRD) [PMID 16055720]; POLR3A (BioGRID/HPRD) [PMID 16055720]; PPARG (BioGRID) [PMID 23549616, 27917940, 30573683]; PPIB (IntAct/BioGRID) [PMID 24981860]; PQBP1 (HPRD) [PMID 16055720]; PRDX2 (IntAct/BioGRID) [PMID 24981860]; PRDX3 (IntAct/BioGRID) [PMID 24981860]; PRKCSH (IntAct/BioGRID) [PMID 24981860]; PRKG2 (BioGRID) [PMID 19953087]; PRKN (BioGRID) [PMID 35256949]; PRKX (BioGRID) [PMID 19953087]; PROM1 (BioGRID) [PMID 29760280]; PRPF40A (HPRD) [PMID 16055720]; PRPF8 (BioGRID/HPRD) [PMID 16055720]; PRR16 (BioGRID) [PMID 19953087]; PRR7 (IntAct/BioGRID) [PMID 33961781, 35044719]; PRRG1 (BioGRID) [PMID 19953087, 33961781]; PRRG2 (HPRD) [PMID 11042109]; PRRG3 (IntAct/BioGRID) [PMID 28514442, 33961781]; PRRG4 (IntAct/BioGRID) [PMID 23873930, 33037408, 33961781, 35044719, 37219487]; PSIP1 (IntAct/BioGRID) [PMID 24981860]; PSMD4 (BioGRID) [PMID 19240029, 22350919, 26205498, 30287686]; PTCH1 (BioGRID) [PMID 25092867]; PTEN (IntAct/BioGRID) [PMID 18307411, 18498243, 19345329, 21986318, 24063548, 24141722 and 9 more]; PTK2B (BioGRID) [PMID 27793840].
NEDD4 interacts with PTMA (IntAct/BioGRID) [PMID 24981860]; PTMS (IntAct/BioGRID) [PMID 24981860]; PYM1 (BioGRID) [PMID 19953087]; RAC1 (BioGRID) [PMID 22467858]; RAD51AP1 (BioGRID) [PMID 19953087]; RAF1 (BioGRID) [PMID 19953087]; RANBP10 (BioGRID) [PMID 19953087]; RAP2A (BioGRID) [PMID 20159449, 28405688]; RAPGEF2 (IntAct/BioGRID/HPRD) [PMID 11598133, 16055720, 21765395, 24340059]; RAPGEF6 (BioGRID) [PMID 16055720]; RASGEF1A (BioGRID) [PMID 19953087]; RASL11B (BioGRID) [PMID 19953087]; RBCK1 (BioGRID) [PMID 19953087]; RBM14 (IntAct) [PMID 37219487]; RBM8A (IntAct/BioGRID) [PMID 24981860]; RBX1 (BioGRID) [PMID 24657926]; RER1 (BioGRID) [PMID 28877262]; RET (BioGRID) [PMID 28794017]; RFT1 (BioGRID) [PMID 19953087]; RHBDD2 (IntAct/BioGRID) [PMID 35044719]; RNF11 (BIND/IntAct/BioGRID/HPRD) [PMID 11042109, 15231748, 19953087, 20676133, 28292929, 31985874 and 2 more]; RNF38 (IntAct/BioGRID) [PMID 35044719]; RNF7 (BioGRID) [PMID 19953087, 25216516]; RPAP2 (BioGRID/HPRD) [PMID 16055720]; RPAP3 (BioGRID/HPRD) [PMID 16055720, 19953087].
NEDD4 interacts with RPL18A (IntAct/HPRD) [PMID 16169070]; RPRD1B (IntAct/BioGRID) [PMID 24981860]; RPS27A (IntAct/DIP/BioGRID/HPRD) [PMID 18632619, 21399620, 23644597, 25438670]; RPS3A (BioGRID/HPRD) [PMID 16055720]; RPS6KA3 (BioGRID) [PMID 19953087]; RPS6KA4 (BioGRID) [PMID 19953087]; RPS6KB1 (BioGRID) [PMID 19953087]; RPSA (BioGRID) [PMID 22751010]; RTF1 (BioGRID) [PMID 19953087]; RUNX1 (BioGRID) [PMID 28536267]; RUVBL1 (BioGRID) [PMID 16055720]; S100A14 (IntAct/BioGRID) [PMID 24981860]; S100A7 (IntAct/BioGRID) [PMID 24981860]; SAAL1 (BioGRID) [PMID 19953087]; SAMSN1 (BioGRID) [PMID 19953087]; SAV1 (BioGRID) [PMID 25692647]; SCAMP3 (IntAct/BioGRID/HPRD) [PMID 19158374, 35044719]; SCN10A (IntAct/BioGRID) [PMID 35044719]; SCN1A (IntAct/BioGRID) [PMID 35044719]; SCN5A (BioGRID) [PMID 15217910, 31614475]; SCN8A (BioGRID) [PMID 20530479]; SCNN1A (IntAct/BioGRID/HPRD) [PMID 10642508, 11244092, 11359767, 12167593, 23665454, 26685112 and 1 more]; SCNN1B (IntAct/BioGRID/HPRD) [PMID 10642508, 11244092, 11323714, 11359767, 12167593, 19953087 and 2 more]; SCNN1G (IntAct/BioGRID/HPRD) [PMID 10642508, 11244092, 11359767, 12167593, 17013377]; SEPTIN9 (BioGRID) [PMID 19953087].
NEDD4 interacts with SERTAD1 (BioGRID) [PMID 28666866, 35710446]; SET (IntAct/BioGRID) [PMID 24981860]; SFN (IntAct) [PMID 36931259]; SFTPC (BioGRID) [PMID 19366705]; SGK1 (BioGRID/HPRD) [PMID 11696533, 12729930, 19953087, 20730100]; SGK2 (BioGRID) [PMID 19953087]; SH3KBP1 (HPRD) [PMID 12218189]; SHISA6 (IntAct/BioGRID) [PMID 32296183]; SHTN1 (BioGRID) [PMID 19953087]; SIVA1 (BioGRID) [PMID 19953087]; SKIL (BioGRID) [PMID 15496141]; SKP1 (BioGRID) [PMID 24657926]; SLC11A2 (BioGRID) [PMID 19706893]; SLC12A3 (BioGRID) [PMID 21852580]; SLC22A6 (BioGRID) [PMID 27226107]; SLC22A8 (BioGRID) [PMID 28608480]; SLC23A2 (BioGRID) [PMID 19953087]; SLC38A3 (BioGRID) [PMID 20737472]; SLC5A7 (BioGRID) [PMID 22361880]; SLC6A3 (BioGRID) [PMID 16885233, 20051513]; SLC9A1 (BioGRID) [PMID 20855896]; SMAD1 (BIND/IntAct/BioGRID) [PMID 15231748, 21308777]; SMAD2 (BioGRID) [PMID 15496141]; SMAD3 (IntAct/BioGRID) [PMID 15496141, 19953087, 21685363, 32296183, 37219487]; SMAD5 (BIND/IntAct/BioGRID) [PMID 15231748].
NEDD4 interacts with SMAD6 (BioGRID) [PMID 15496141]; SMAD7 (BioGRID) [PMID 15496141, 22773947]; SMARCC1 (BioGRID/HPRD) [PMID 16055720]; SMO (BioGRID) [PMID 23106887]; SMURF1 (BioGRID/HPRD) [PMID 16055720, 33961781]; SMURF2 (IntAct/DIP/BioGRID) [PMID 15496141, 25438670, 28514442, 33961781]; SNCA (BioGRID) [PMID 21953697, 24831002, 34831478, 35773260]; SOD1 (IntAct/BioGRID) [PMID 24981860]; SP140L (BioGRID) [PMID 19953087]; SPANXN3 (BioGRID) [PMID 19953087]; SPRY1 (BioGRID) [PMID 19864419]; SPRY2 (BioGRID) [PMID 19864419]; SQSTM1 (BioGRID) [PMID 29021346, 31578285, 34833029, 35452957]; SRC (BioGRID) [PMID 25292214]; SRMS (BioGRID) [PMID 19953087]; SRSF7 (BioGRID/HPRD) [PMID 16055720]; STK24 (BioGRID) [PMID 19953087]; STK25 (BioGRID) [PMID 19953087]; STK26 (BioGRID) [PMID 19953087]; STK31 (BioGRID) [PMID 19953087]; STK4 (BioGRID) [PMID 19953087]; STMN1 (IntAct/BioGRID) [PMID 24981860]; SULF1 (BioGRID) [PMID 19953087]; SUMO2 (IntAct/BioGRID) [PMID 24981860]; SUN2 (BioGRID) [PMID 33961781].
NEDD4 interacts with SUSD6 (IntAct/BioGRID) [PMID 28514442, 33961781]; SYK (BioGRID) [PMID 19953087]; SYNPO2 (IntAct/BioGRID) [PMID 35044719]; SYT1 (BioGRID) [PMID 19953087]; TAF1B (BioGRID) [PMID 19953087]; TBC1D7 (BioGRID) [PMID 19953087]; TBK1 (BioGRID) [PMID 19953087, 34257412]; TCEANC (BioGRID) [PMID 19953087]; TCP11L1 (BioGRID) [PMID 19953087]; TEAD2 (BioGRID) [PMID 19953087]; TGFB1I1 (IntAct) [PMID 37219487]; TGFBR1 (BioGRID) [PMID 35501461]; TGM3 (IntAct/BioGRID) [PMID 24981860]; THOC1 (BioGRID) [PMID 23460917]; THRAP3 (BioGRID/HPRD) [PMID 16055720]; TKT (IntAct/BioGRID) [PMID 24981860]; TMEM139 (IntAct/BioGRID) [PMID 35044719]; TMEM171 (IntAct/BioGRID) [PMID 26186194, 28514442, 33961781]; TMEM174 (BioGRID) [PMID 33961781]; TMEM252 (IntAct/BioGRID) [PMID 35044719]; TMEM255A (IntAct/BioGRID) [PMID 26186194, 28514442, 33961781]; TMEM51 (IntAct/BioGRID) [PMID 26186194, 28514442, 33961781, 37219487]; TMEM52B (IntAct/BioGRID) [PMID 26186194, 28514442, 33961781]; TMEM92 (IntAct/BioGRID) [PMID 26186194, 28514442, 33961781]; TMIGD2 (BioGRID) [PMID 33962630].
NEDD4 interacts with TNFRSF18 (BioGRID) [PMID 31824170]; TNFRSF19 (IntAct/BioGRID) [PMID 28514442, 33961781]; TNIK (BioGRID) [PMID 20159449, 28405688]; TNK2 (BioGRID) [PMID 20086093, 23686771]; TOM1 (BioGRID) [PMID 19953087]; TOM1L2 (BioGRID) [PMID 19953087]; TP53BP2 (BioGRID) [PMID 31636332, 32296183]; TP63 (IntAct/BioGRID) [PMID 35044719]; TP73 (BIND/IntAct/BioGRID/HPRD) [PMID 15678106, 35044719, 37219487]; TPI1 (IntAct/BioGRID) [PMID 24981860]; TPM3 (IntAct/BioGRID) [PMID 24981860]; TRERF1 (IntAct/BioGRID) [PMID 35044719, 37219487]; TRIM44 (BioGRID) [PMID 19953087]; TRIM52 (BioGRID) [PMID 19953087]; TRIM67 (BioGRID) [PMID 36215168]; TRPV6 (BioGRID) [PMID 20843805]; TSG101 (BioGRID) [PMID 16138902, 36642186]; TTYH2 (BioGRID) [PMID 18577513]; TTYH3 (IntAct/BioGRID) [PMID 18577513, 37219487]; TULP4 (IntAct/BioGRID) [PMID 35044719]; TUSC2 (BioGRID) [PMID 35167936]; UBA52 (IntAct/DIP/BioGRID/HPRD) [PMID 18632619, 21399620, 23644597, 25438670]; UBAP2L (BIND/BioGRID/HPRD) [PMID 16055720]; UBB (IntAct/DIP/BioGRID/HPRD) [PMID 17719543, 18632619, 21399620, 23644597, 24981860, 25438670]; UBC (IntAct/DIP/BioGRID/HPRD) [PMID 18632619, 19343052, 21399620, 23287719, 23644597, 25438670 and 3 more].
NEDD4 interacts with UBE2D1 (BioGRID) [PMID 17426036, 18632619, 19240029, 20051513, 21936852, 21953697 and 6 more]; UBE2D2 (BioGRID/HPRD) [PMID 9182527, 9990509, 16701206, 17013377, 18632619, 19193720 and 11 more]; UBE2D3 (IntAct/BioGRID/HPRD) [PMID 9990509, 12230472, 12890487, 18498243, 21399620, 21813641 and 11 more]; UBE2E1 (BioGRID/HPRD) [PMID 9990509, 17013377, 18287095, 23603909, 24831002, 28300060 and 1 more]; UBE2I (BioGRID) [PMID 30772377]; UBE2L3 (BioGRID/HPRD) [PMID 9990509, 12890487, 17719543, 17996703, 18498246, 19240029 and 12 more]; UBE2M (BioGRID) [PMID 19953087]; UBOX5 (BioGRID) [PMID 19953087]; ULK1 (BioGRID) [PMID 29251248, 35670107]; URI1 (BioGRID/HPRD) [PMID 16055720]; USP36 (BioGRID) [PMID 27445338]; UVRAG (IntAct/BioGRID) [PMID 35044719, 37219487]; VDAC1 (BioGRID) [PMID 31974380]; VDAC2 (BioGRID) [PMID 31974380]; VDAC3 (BioGRID) [PMID 31974380]; VIRMA (BioGRID) [PMID 29507755]; VOPP1 (BioGRID) [PMID 33961781]; WASHC2A (BioGRID) [PMID 35831314]; WASHC4 (BioGRID) [PMID 35831314]; WASHC5 (BioGRID) [PMID 35831314]; WBP1 (IntAct/BioGRID/HPRD) [PMID 11042109, 26186194, 28514442, 33961781]; WBP2 (BioGRID/HPRD) [PMID 11042109, 16055720, 19953087, 26371805, 28470758, 31578285 and 2 more]; WBP4 (HPRD) [PMID 16055720]; WEE1 (BioGRID) [PMID 19953087]; WWOX (HPRD) [PMID 16055720].
NEDD4 interacts with XPO1 (BioGRID) [PMID 31326389]; YBX1 (HPRD) [PMID 16055720]; YES1 (BioGRID) [PMID 19953087]; YOD1 (BioGRID) [PMID 23827681, 31916733]; YWHAB (IntAct/BioGRID) [PMID 24981860]; YWHAE (IntAct/BioGRID) [PMID 24981860, 36931259]; YWHAG (IntAct/BioGRID) [PMID 24981860]; YWHAH (IntAct/BioGRID) [PMID 24981860]; YWHAQ (BioGRID) [PMID 31357244]; YWHAZ (BioGRID) [PMID 33961781]; YY1 (BioGRID) [PMID 19953087]; ZFP36L2 (BioGRID) [PMID 29449217].
NEDD4 is in a complex with AP3B1 (CORUM) [PMID 23676666]; ARHGEF1 (CORUM) [PMID 23676666]; ARHGEF2 (CORUM) [PMID 23676666]; CAPZA1 (CORUM) [PMID 23676666]; CAPZB (CORUM) [PMID 23676666]; CLTC (CORUM) [PMID 23676666]; DNM2 (CORUM) [PMID 23676666]; DOCK7 (CORUM) [PMID 23676666]; FKBP15 (CORUM) [PMID 23676666]; PI4K2A (CORUM) [PMID 23676666]; WASHC2A (CORUM) [PMID 23676666]; WASHC4 (CORUM) [PMID 23676666]; WASHC5 (CORUM) [PMID 23676666].